Organism: Bos taurus
Source: Gene Ontology annotations
Aspect: biological process
Evidence codes: IEA electronic annotation

Genes annotated directly (1):
- CBS (cystathionine beta-synthase): involved in, IEA

Further genes annotated to more specific terms (60):
SPRTN GSS GCLC MAT2A SLC19A3 BHMT ELOVL7 BHMT2 MTRR SLC1A1 LOC327709 PANK4 PAPSS1 PANK2 MTHFR FMO1 ELOVL3 PDHX DLAT LOC517828 CDO1 SLC19A2 MMUT PAPSS2 ACLY
PDHA1 CSAD PCCA SLC25A19 GCLM LIAS TPK1 FMO3 ELOVL4 ACSS1 ADO COASY GCDH PPCS A0A3Q1MMF6 MAT1A PDHB CTH A0A3Q1M2L1 MTR DLD ACAT1 DCAKD ELOVL5 GGT1
LOC281806 PANK3 PPCDC ELOVL6 PANK1 DLST PDHA2 GSTA1 MAT2B ACACA

GO term: sulfur compound biosynthetic process
The chemical reactions and pathways resulting in the formation of compounds that contain sulfur, such as the amino acids methionine and cysteine or the tripeptide glutathione.
Identifier: GO:0044272
Synonyms: sulfur compound anabolism; sulfur compound biosynthesis; sulfur compound formation; sulfur compound synthesis
Parent terms: is a sulfur compound metabolic process; is a biosynthetic process
Child terms with annotated genes: sulfur amino acid biosynthetic process (9); S-adenosylmethionine biosynthetic process (5); glutathione biosynthetic process (5); lipoate biosynthetic process (1); coenzyme A biosynthetic process (9); thiamine-containing compound biosynthetic process (4); alkanesulfonate biosynthetic process (6); 3'-phosphoadenosine 5'-phosphosulfate biosynthetic process (2); hydrogen sulfide biosynthetic process (2); acyl-CoA biosynthetic process (20); glutathione derivative biosynthetic process (3)
